# translational initiation

Organism: Canis lupus familiaris
Source: Gene Ontology annotations
Aspect: biological process
Evidence codes: IBA biological aspect of ancestor; IEA electronic annotation

The process preceding formation of the peptide bond between the first two amino acids of a protein. This includes the formation of a complex of the ribosome, mRNA or circRNA, and an initiation complex that contains the first aminoacyl-tRNA.

Genes annotated directly (1):
- EIF4G3 (eukaryotic translation initiation factor 4 gamma 3): involved in, IBA

Genes annotated directly: involved in, IBA; IEA (9):
EIF5B, EIF2S1, EIF4G1, EIF2B2, EIF3L, EIF3G, EIF3K, EIF3H, EIF2B1

Genes annotated directly: involved in, IEA; IBA (15):
LOC119868752, LOC100685582, A0A8I3NWB2, LOC119866572, EIF2A, EIF3F, EIF3B, A0A8I3PEQ2, EIF4E, A0A8I3MGG6, LOC611215, A0A8I3Q422, A0A8I3PX40, A0A8I3S9D5, EIF4E1B

Genes annotated directly: involved in, IEA (26):
A0A8I3MP59, A0A8I3P8X2, A0A8I3PBW6, A0A8I3S739, DENR, DHX29, DHX33, EIF1, EIF1AD, EIF1AX, EIF1B, EIF2B5, EIF2D, EIF2S2, EIF3D, EIF3I, EIF4E3, EIF4G2, EIF5, EIF6, LARP1, LOC479795, LOC612587, MTFMT, MTIF2,
MTIF3

Further genes annotated to more specific terms (17):
A0A8I3N1I0, A0A8I3NX46, A0A8I3P779, A0A8I3PNI8, EIF2B3, EIF2S3, EIF3A, EIF3E, EIF3J, EIF3M, EIF4A1, EIF4A2, LOC119868749, LOC487150, MCTS1, MIF4GD, SLBP

Identifier: GO:0006413
Synonyms: translation initiation
Parent terms: is a metabolic process; part of translation
Child terms with annotated genes: cytoplasmic translational initiation (36); mitochondrial translational initiation (2)
